# POLA1

Organism: Homo sapiens
Source: miEAA, miRTarBase mature

microRNAs (5):
- hsa-miR-124-3p
- hsa-miR-6882-3p
- hsa-miR-193b-3p
- hsa-miR-26b-5p
- hsa-miR-6885-3p
